Organism: Homo sapiens
Source: Gene Ontology annotations
Aspect: biological process
Evidence codes: IBA biological aspect of ancestor; IDA direct assay; IEA electronic annotation; IMP mutant phenotype; ISS sequence or structural similarity; NAS non-traceable author statement; TAS traceable author statement

Genes annotated directly (16):
- C3 (complement C3): involved in, IDA PMID:342601
- C5 (complement C5): involved in, IDA PMID:342601; IDA PMID:5765461
- CD4 (CD4 molecule): involved in, NAS PMID:27231345
- CKLF (chemokine like factor): involved in, IEA
- CX3CL1 (C-X3-C motif chemokine ligand 1): involved in, TAS PMID:11777952
- CX3CR1 (C-X3-C motif chemokine receptor 1): involved in, ISS; IEA
- CXCL17 (C-X-C motif chemokine ligand 17): involved in, IDA PMID:40279398
- GPR183 (G protein-coupled receptor 183): involved in, IMP PMID:24678947; IBA
- GPR25 (G protein-coupled receptor 25): involved in, IDA PMID:40279398
- IL10 (interleukin 10): involved in, TAS PMID:9405662
- IL16 (interleukin 16): involved in, NAS PMID:27231345
- LYST (lysosomal trafficking regulator): involved in, ISS
- MT-RNR2 (mitochondrially encoded 16S RNA): involved in, IDA PMID:15153530
- PF4 (platelet factor 4): involved in, IDA PMID:6945600
- PPIA (peptidylprolyl isomerase A): involved in, IMP PMID:21245143
- SBDS (SBDS ribosome maturation factor): involved in, IDA PMID:14743349

Complexes and other annotated entities (1):
- Interleukin-16 receptor-ligand complex: involved in, NAS PMID:27231345

Further genes annotated to more specific terms (113):
ADAM8, ADGRE2, ALOX5, ANXA1, AZU1, BSG, CALCA, CCL1, CCL11, CCL13, CCL16, CCL19, CCL2, CCL21, CCL22, CCL23, CCL24, CCL25, CCL26, CCL27, CCL28, CCL3, CCL4, CCL4L1, CCL5,
CCL7, CCL8, CCR1, CCR2, CCR5, CCR6, CCR7, CD300H, CH25H, CHGA, CORO1C, CTSG, CXADR, CXCL10, CXCL11, CXCL12, CXCL13, CXCL16, CXCL3, CXCL5, CXCL6, CXCL8, CXCL9, CXCR1, CXCR2,
CXCR3, CXCR4, CYP7B1, DEFA1, DEFA4, DEFB104A, DPEP1, EDN2, EDN3, EDNRB, FFAR2, FLT1, GAS6, GBF1, GPR15LG, GPR35, HMGB1, HSD3B7, IL17RA, IL17RC, IL6, IL6R, ITGB2, JAML, KIT,
LGALS3, MDK, MMP2, MSMP, NINJ1, PDE4B, PDGFB, PF4V1, PIK3CA, PIK3CD, PIK3CG, PIKFYVE, PIP5K1C, PLA2G1B, PLEC, PPBP, PPIB, PTN, PTPRO, RPS19, S100A12, S100A8, S100A9, SAA1, SCG2,
SLAMF8, SLC12A2, SRP54, SYK, TAFA4, TGFB2, TNFRSF11A, TNFSF11, TREM1, TRPM2, TRPM4, VEGFA, XCL1

GO term: leukocyte chemotaxis
The movement of a leukocyte in response to an external stimulus.
Identifier: GO:0030595
Synonyms: immune cell chemotaxis; leucocyte chemotaxis
Parent terms: is a leukocyte migration; is a cell chemotaxis
Child terms with annotated genes: leukocyte chemotaxis involved in inflammatory response (6); dendritic cell chemotaxis (16); monocyte chemotaxis (25); mast cell chemotaxis (4); macrophage chemotaxis (13); lymphocyte chemotaxis (28); granulocyte chemotaxis (69)
